Factor: DVL1 (dishevelled segment polarity protein 1)
Species: Homo sapiens
Database: ChIP-Atlas target genes
Method: ChIP-seq peaks within 5 kb of the transcription start site, averaged over public experiments; at most 1,000 genes are listed

Genes ranked by mean peak score (1000):
PCNP, RNF169, CYBRD1, GAPDH, GOLGA3, SEC23B, SLC5A1, TMSB4X, OOEP, UBB, RPL29, EEF1A1, CSF1R, HLA-DRA, LDHC, PTMA, TSPYL4, DSE, H3-5, RPL21, TPI1, SPSB2, ACTB, EIF5AL1, ZC3H10,
RPL41, GRAMD2A, TUBA1B, SERBP1, POLB, H2AZ1, DNAJB14, PPIA, IL32, VIM, DAPK3, RPS29, HSPA8, HMGB1, DVL3, MATN2, EFCAB10, YWHAQ, STPG4, FTH1, ALDH3B2, RPL15, NKIRAS1, SNAPC5, FTL,
MUS81, CFL1, SLC25A5, H3-3B, RAD23A, HLA-E, CDKN2B, RPL14, NUCLEOLIN, SERF2, GCDH, HLA-B, PABPC3, HNRNPA1, CBX5, TMSB10, B2M, DYNLL1, UQCRHL, S100A11, TUBB, HSPA5, MYL12A, KLF17, GABBR1,
TAGLN2, TIMP1, HLA-C, MRPL24, GPX1, GPS2, EIF5A, HNRNPD, MISP3, UBC, RPL36AL, MGAT2, HLA-A, PABPC1, RPS11, RPL13A, TUBB4B, CIMIP2A, IFITM1, SRP14, RAN, SF3B5, CCDC125, POLG2, PFN1,
ENO3, RPLP1, TUBA1A, SNX22, SLC35B2, NACA2, HMGN2, CKB, ZNF286A, HNRNPU, EIF1AD, BANF1, EIF1, TMEM222, HSP90B1, PGAM1, TPT1, ALAS1, PCNA, NME4, DECR2, ZNF485, SMIM29, DDAH2, PCBP1,
NAGLU, ZNF578, ANP32E, IFITM2, FERMT3, ATF4, C5orf15, H2BC12, H2AC12, SNAPIN, COX7A1, HSPA1L, HSPA1A, FRG2C, ALDOA, HSPB1, CDON, SAMM50, HMGB2, RACK1, SNRPD2, QPCTL, OAZ1, ECI1, WWP2,
OAZ3, NOB1, MRPL9, TSSC4, HSP90AB1, MRFAP1, NME2, C8orf76, HSPA1B, SFXN4, PGRMC1, DUX4, YWHAZ, HSP90AA1, SLC25A6, WDR54, C2orf81, PTMS, LAG3, MRPS21, SRSF5, RBM3, SRSF2, MFSD11, AMDHD2,
MRPL37, CYB5R5, ID2, TUFM, SH2B1, GET3, ANP32CP, CCDC22, CACNA1F, RPS2, RNF151, NDUFB10, PTPRCAP, SLC12A6, NUTM1, NOP10, ITGB1BP2, COMMD1, CCT4, DAD1, NUP210L, PDCD2L, MPDU1, LOC100996842, CD68,
PRRT2, MAZ, DDX39B, CYP4F8, DDX17, SFPQ, RPS15, RPL13, JUNB, EIF4A3, NRAS, ZNF34, RPL8, APH1A, RPL6, NDUFC2-KCTD14, NDUFC2, B3GAT3, CYCS, SPMIP1, ATP6V1F, MIF, HLA-DPA1, HLA-DQB1, H2BC26,
H2AC25, SET, BEX3, PIP4P1, OSGEP, APEX1, RPS6, PTGES3, S100A5, S100A4, PLP2, TSPOAP1, EDC4, CSTB, SUMF2, MCL1, DBI, SLC3A2, GTF3A, RPS15A, TMED9, MAML1, B4GALT7, NME3, MRPS34,
EME2, DHODH, IL2RA, CXCR4, NFKBIA, CSNK1A1L, SOCS1, LY6E, RPSA, RINT1, FSCN1, NOP53, GSTP1, PRDX2, CLEC4D, CHCHD2, MARCKS, CSNK1A1, EIF3F, RNF225, PIGS, ALDOC, CNOT12, FAM131A, FLNA,
SHC1, FLAD1, CKS1B, ZDHHC8, ERP27, H1-10, RBFOX2, PSMD3, PRKRA, PJVK, TMPO, C19orf53, MCM7, SLC7A5, CDH23, H4C9, STRAP, CLTA, SKA3, MRPL57, EPN1, ARHGDIA, JTB, TOMM6, MOV10,
DAZAP2, HLA-DPB1, PARP1, CSMD3, PRCC, MRPS24, HNRNPH2, CFAP141, PNPLA7, MRPL41, CDH24, MLF2, SPCS1, GLT8D1, FARP2, HSPE1-MOB4, HSPE1, HSPD1, PRPH2, MVB12A, BST2, NDUFS5, TMEM240, AMD1, PDIA3,
STARD9, TAF9, RAD17, AK6, PRR13, RPS24, BTG1, PABPN1, TMEM230, SCRIB, RPL10, NOL7, FSCN3, ARF5, APOE, SRSF1, RNASEK, BACC1, KAT2A, HSPB9, GRINA, TTLL3, HNRNPA0, FAM174C, CIRBP,
KRT8, COPS6, PHB2, ANKRD13D, POLR1D, LNX2, PSMB8, UBE2NL, RPS20, GSPT2, CST3, MAT2A, KLHL11, EIF2S3B, DDX21, AURKAIP1, STARD7, CHADL, CHMP4B, PRPS1L1, TRAPPC5, MPC2, DCAF6, DDX5, TCP1,
MRPL18, RPL27, TCEAL4, STUB1, JMJD8, IGSF6, PRF1, TAX1BP3, EMC6, NAA50, ATP6V1A, PYGM, KHDRBS1, TUBB2B, EEF2, RBM4, RBM15B, MANF, ID3, EID1, COL1A2, PYURF, PIGY, HERC3, PPP2CA,
MDP1, CHMP4A, HLA-DQA1, VGF, NCAPD2, MRPL51, TOMM5, FOXRED2, TSPAN31, CDK4, FIBP, CCDC85B, KPTN, GLUD2, EIF4G1, SIGMAR1, PACSIN3, TUBA4B, TUBA4A, STK16, SLC1A5, NHP2, SHMT2, RTN4, THOC5,
PMAIP1, COX8A, CPLANE2, FES, GSPT1, CCR7, IFITM3, ARGLU1, PLK1, FRG2, SYNGR2, MSC, JUN, RAB10, ECH1, ABCF3, RBM14-RBM4, RBM14, RFX5, PHF23, GABARAP, CDKN2A, SRSF6, NAT10, FKBP8,
MSH5, CLIC1, PPP1CA, SF3B4, RBBP7, LRRC59, GGN, SH3BGRL3, HNRNPAB, TMED2, JUND, H2AX, SLC25A10, MRPL12, G0S2, WBP2NL, IL17C, RPS23, RAB24, PRELID1, ATP6AP1L, LOC101929372, IMP3, ZNF513, PNLDC1,
IFI27L1, DDX24, UBQLN1, RPL35A, DRC9, POLE3, C9orf43, PTCD1, CPSF4, RAD23B, NGRN, TBR1, APRT, ANP32B, HSPH1, RPS3A, TUBB2A, ATP5MC3, UBE2G2, RPN1, LUC7L2, TNS2, SOCS3, PA2G4, XBP1,
CDK16, SERP1, PIM3, EIF2A, SLC25A39, SAA1, FUOM, SLC39A7, RXRB, RING1, HSD17B8, TCEAL9, IFITM10, COMTD1, SMIM30, RPL19, PABPC4, VWCE, SLC4A7, LMNB1, CSNK2A3, PERP, MRPL34, DDA1, ABHD8,
ARF6, UTS2B, CCDC50, IGFALS, BAZ2A, PPP1R14B, LOC114841035, FKBP2, TUT1, H3C15, H3C14, H2AC19, H2AC18, ZNF141, TSC22D3, ADGRG4, PRDX4, POLDIP3, POP7, SPAG1, POLR2K, VAMP8, VAMP5, ELOF1, TMOD4,
NAA10, ARHGAP4, RHOB, SLC39A1, CRTC2, UBE2D2, NDUFS6, MRPL36, C6orf62, POLD2, DRAM1, COQ10A, AOC2, RGL1, CITED2, ARPC5, YY1, TOMM22, USP21, UFC1, RCN1, ABCA7, GADD45A, GADD45GIP1, H1-2,
PSPC1, RAB5IF, G6PC3, PAAF1, COA4, TRIM28, SELENOH, PEBP1, TTC1, EIF5, SNRPG, TIMCC, ATXN10, ZFAND5, KIFBP, SRSF9, RPL11, TIMMDC1, FOXO3B, RPS4X, PRPF40A, ARL6IP6, UNC13D, DLAT, TMEM183BP,
RHBDL1, MED16, NFE2L1, STK11, SRRM5, AATF, ELF3, SPON2, DNAJB1, CCDC116, CCP110, C15orf40, GPR162, PAH, ASCL1, MOB3A, IZUMO4, IRF2BP2, DIAPH1, SYNGAP1, ELMO3, CUTA, TMEM106C, PIP5K1A, YBX1,
CCDC86, TCEAL8, EMD, BRD2, NOP16, HIGD2A, RBM10, NDUFB11, LCT, RFWD3, IFFO1, HNRNPUL1, AJM1, NT5C, TAP1, PSMB9, PTTG2, MRPL17, LYPLA2, PGP, NOP2, BRICD5, RAB5B, PMEL, CDK2,
PRKACA, IFT38, C16orf90, VTI1B, TMED10, SDF2L1, CLEC4F, C14orf119, ACIN1, GDI1, TMEM132A, CNP, MIA3, H4C16, H2AJ, TBK1, MIS18A, CHD5, CCDC97, BTF3, DDIT4, CD164, PSMG3, KRT18, BHLHE40,
GPR151, NEFL, ASIP, SCAND1, SEPHS2, UBA52, PIM2, NRDC, RPL3, H2BC4, H2AC6, DHX16, RPS8, FDPS, WNK4, HMCES, C1orf56, SSNA1, ANAPC2, ZBED2, SMPD4, MZT2B, LMNA, YAE1, ATP5F1E,
INSL3, IGFBP7, SELENOS, ACTR3, DNAJC5, SLC35A2, YBX3, SMIM33, SLC25A1, TRIAP1, PSMC5, FTSJ3, ZFP36L1, NEK10, RPS16, MRPL16, GZMB, HDAC2, CHMP2A, CHMP1B, HLA-DOA, PNRC1, TERF2IP, SARS2, PITPNM1,
PDK2, MRPS12, KARS1, COA3, CNTD1, ATAT1, CDKN1A, HNRNPA2B1, GNB2, CBX3, MTDH, BLTP2, STRADA, SCD, DR1, ATP5F1B, AKIRIN2, ZYX, MIDN, FAM131B, ATP5F1D, TMEM86B, MTPN, LUZP6, BCL2L1,
ZIC2, PSPN, PPP1R37, MSRB1, ECM1, BTBD1, GCNA, BBLN, MTFP1, ASL, PRKD2, RPL17-C18orf32, RPL17, TREX1, SHISA5, MYC, TOMM20, SF3A2, S100A6, PLEKHJ1, SLC39A5, NABP2, CDC25B, CENPW, SUGCT,
MPLKIP, SPEF1, CENPB, RRAD, RPS3, CDH16, NUS1, EBLN2, TRMT10C, RCCD1, NAXE, HEXIM1, CHMP5, BAG1, NHERF1, CFLAR, PBX2, ISG15, TXNIP, MRPS7, MIF4GD, GGA3, SS18L2, DNTTIP2, JAGN1,
CDIPT, FAM50A, PPFIA4, VARS1, EIF3B, STX10, IER2, CLN5, LINGO4, ROGDI, MRPL28, GPX4, HLA-DMA, MMP15, SLC46A3, GAL3ST1, CDC50A, RPS14, MRFAP1L1, RAB3GAP2, GARIN4, ARF4, TNFRSF4, PEX39, TTC9C,
HNRNPUL2, PTGER1, APOBEC3D, APOBEC3C, NSDHL, CETN2, OVCA2, DCAF4, GZMM, OGFR, VKORC1, RCC1, PRSS53, RGL2, GSDMB, SMIM12, CEL, NTAN1, AGER, UBA3, TMEM258, GTF2I, FEN1, AZIN1, ARL6IP5,
METTL9, NDUFB4, ITM2B, SYCE2, HMGB3, DHRS11, SLC25A4, TMA7, LSM10, CCDC51, ATRIP, TMF1, SHLD2, GLUD1, NXT1, NBDY, CALM1, VN1R3, IER5L, SECISBP2, ROMO1, NFS1, WDR97, PYCR1, OTOGL,
MAF1, PSME3, UBAP2L, LTAP1, SLC39A6, AGBL2, RPL39, PCGF2, RPL10L, NUFIP2, TRPT1, NUDT22, CRACR2B, ATN1, MNMIP1, GNAI2, GPBAR1, ICAM5, ICAM4, PEX19, FBXW9, ATF3, VAPA, PREB, NDUFAF3,
DALRD3, MRPS26, GNRH2, CBR3, PLPP1, ZNF768, POLR3H, CCND2, ACTR8, TIMM13, NPC2, ISCA2, UTP3, BEX4, PCBP4, MRPS2, PIERCE1, RNASET2, OTUD1, HSH2D, RPEL1, HDHD2, TYRO3, RIN1, RBM23,
TSR2, POFUT4, ZNRF1, RHNO1, IER3, FOXM1, FLOT1, SLC20A1, PLPPR5, CCNI, GPR153, COMT, OSBPL7, HEY1, ZNRD2, ZC3H11B, XRN1, TSPAN4, POLR2L, GPSM3, FAM89B, EHBP1L1, RTL8C, ZWINT, SLC16A3,
ECT2L, ZCCHC8, TEX52, NPM3, EFCAB3, SAXO1, RRAGA, EMC4, TRAM1, SERPINH1, PSMB5, HLA-DRB5, TLR9, PIP5KL1, GAS1, DPM2, TEX46, PYCR2, KDM1A, BMP7, WDR38, RPL35, ARPC5L, TSPYL1, HIF1A,
VPS39, POLR2C, XPO1, USP17L20, ORAI3, UTP18, THAP11, RPL30, NUTF2, MBTD1, CENPT, C1QBP, CCDC138, CALML4, MRPL32, ZBTB37, AGPAT1, SOX15, SCO2, HLA-F, KIF5B, CCDC17, BTBD6, BRF1, TAF10
